# adult pericardial cell

Organism: Drosophila melanogaster
Source: Alliance of Genome Resources curated wild-type expression

A discrete, large, ovoid cell attached to the dorsal diaphragm in the abdomen and near the anterior end of the ventriculus in the thorax. Some of these cells are binucleate.

Genes expressed here (15):
- Tsf1 (Transferrin 1): (adult stage, immunohistochemistry) PMID:35781032
- daw (dawdle): (adult stage, in situ reporter) PMID:21962711
- crq (croquemort): (adult stage, in situ reporter) PMID:21962711
- kirre (kin of irre): (adult stage, immunohistochemistry) PMID:18971929
- sns (sticks and stones): (adult stage, immunohistochemistry) PMID:18971929; (adult stage, in situ reporter) PMID:26190114; 1 more
- prc (pericardin): (pharate adult stage, immunohistochemistry) PMID:18060846; (adult stage, immunohistochemistry) PMID:18060846
- dpp (decapentaplegic): (adult stage, in situ reporter) PMID:21962711
- Amnionless (amnionless): (adult stage, immunohistochemistry) PMID:26839388
- Ugt36A1 (UDP-glycosyltransferase family 36 member A1): (adult stage, in situ reporter) PMID:26839388; (adult stage, in situ reporter) PMID:24656823
- PGRP-LB (Peptidoglycan recognition protein LB): (adult stage, in situ reporter) PMID:29398649
- LpR1 (Lipophorin receptor 1): (adult stage, immunohistochemistry) PMID:19557185
- Klf15 (Kruppel-like factor 15): (adult stage, immunohistochemistry) PMID:26301956; (adult stage, in situ reporter) PMID:26301956
- Hand (hand): (pharate adult stage P12(i), in situ reporter) PMID:20371351; (pharate adult stage P11(i), in situ reporter) PMID:20371351; 18 more
- rudhira (rudhira): (pharate adult stage, immunohistochemistry) PMID:18060846; (adult stage, immunohistochemistry) PMID:18060846
- LpR2 (Lipophorin receptor 2): (adult stage, immunohistochemistry) PMID:19557185

Identifier: FBbt:00003184
Synonyms: Nph; PCl
Parent terms: is a pericardial cell; part of adult dorsal vessel; part of adult excretory system
